Organism: Homo sapiens
Source: Harmonizome dataset TargetScan Predicted Conserved microRNA Targets
Set type: microRNA
Association: target gene-microRNA associations predicted using conserved miRNA seed sequences
Measurement: association by computational motif search

Genes (80):
CELF4, AKTIP, RBM39, CCDC127, TIPARP, BCL2L13, AVPR2, KLF12, TPP1, GMPPA, SLFNL1, ERO1A, CEP128, STT3A, SIK2, DDX17, DOP1B, TOR1AIP1, ZNF385B, CYP46A1, TNS1, ATP6V0D1, STAG3L4, NDST2, GUCA1B,
ELF3, RHBDL3, RORA, PIANP, LSAMP, ZMIZ1, LRRC20, TRIM3, ASB15, MTPN, ENY2, GABBR2, ABI3BP, CARF, ARL5A, RPRD2, EFNA5, CCSAP, PURA, CPEB4, NUDT21, DLGAP4, DCBLD2, ARHGAP29, DCLK3,
GNA13, HRH4, FGF12, ITGB5, WIZ, ZKSCAN1, HNRNPC, EBF3, SENP1, HIPK2, BCL11A, UBXN7, FXR1, SHISA7, PALM2AKAP2, NDFIP1, IKZF4, DLGAP2, GIGYF2, PDLIM5, MED13, RUNX1T1, ARK2C, PPM1A, PDP2,
TSHZ2, NAA50, GALNT10, ADCY6, KCNA6

Gene list: hsa-miR-3162-5p
Link: http://www.targetscan.org/cgi-bin/targetscan/vert_70/targetscan.cgi?mirg=hsa-miR-3162-5p
